Phenotype: abnormal enamel development
Species: Mus musculus
Database: Mouse Genome Informatics, Mammalian Phenotype annotations of single-gene genotypes
Description: any anomaly in the process whose specific outcome is the formation of dental enamel, the hard outer coating of the exposed portion of the tooth; amelogenesis occurs after the first establishment of dentin, via cells known as ameloblasts, and can generally be divided into two broad stages: (i) a secretory stage that involves proteins and an organic matrix forming a partially mineralized enamel and (ii) a maturation stage which completes enamel mineralization
Identifier: MP:0030544
Synonyms: abnormal amelogenesis; abnormal enamel formation
Parent terms: is a abnormal tooth development; is a abnormal enamel morphology
Child terms with annotated genes: abnormal ameloblast morphology (22); abnormal enamel mineralization (13)

Genes whose perturbation gives this phenotype (4):
- Tnn (tenascin N): Tnn<tm1b(KOMP)Wtsi>/Tnn<tm1b(KOMP)Wtsi> PMID:33552067
- Mast4 (microtubule associated serine/threonine kinase family member 4): Mast4<em1Sjkm>/Mast4<em1Sjkm> PMID:38945953
- Rogdi (rogdi homolog): Rogdi<tm1.2Ics>/Rogdi<tm1.2Ics> PMID:38172607
- Sp3 (trans-acting transcription factor 3): Sp3<tm1Sus>/Sp3<tm1Sus> PMID:10675334

Further genes annotated to more specific terms (23):
Adgrf2, Agpat2, Ambn, Amelx, Amtn, Bcl11b, Cnnm4, Enam, Fam20a, Irx1, Lama3, Mmp20, Msx2, Nectin1, Nfe2l2, Odaph, Pax9, Postn, Relt, Slc24a4, Sp6, Tgfb1, Wdr72
